Organism: Homo sapiens
Source: Harmonizome dataset HMDB Metabolites of Enzymes
Set type: metabolite
Association: protein-metabolite associations by manual literature curation
Measurement: association by literature curation

Genes (39):
- PIGF (phosphatidylinositol glycan anchor biosynthesis class F)
- GM2A (ganglioside GM2 activator)
- PIGN (phosphatidylinositol glycan anchor biosynthesis class N)
- CD1B (CD1b molecule)
- PIGK (phosphatidylinositol glycan anchor biosynthesis class K)
- CD1D (CD1d molecule)
- CD1C (CD1c molecule)
- CD1E (CD1e molecule)
- PIGB (phosphatidylinositol glycan anchor biosynthesis class B)
- B3GALT5 (beta-1,3-galactosyltransferase 5)
- GBGT1 (globoside alpha-1,3-N-acetylgalactosaminyltransferase 1 (FORS blood group))
- B3GNT5 (UDP-GlcNAc:betaGal beta-1,3-N-acetylglucosaminyltransferase 5)
- GLTP (glycolipid transfer protein)
- CD1A (CD1a molecule)
- PIGH (phosphatidylinositol glycan anchor biosynthesis class H)
- GBA2 (glucosylceramidase beta 2)
- PIGZ (phosphatidylinositol glycan anchor biosynthesis class Z (Gwada blood group))
- CPTP (ceramide-1-phosphate transfer protein)
- PIGL (phosphatidylinositol glycan anchor biosynthesis class L)
- PLEKHA8P1 (pleckstrin homology domain containing A8 pseudogene 1)
- PIGQ (phosphatidylinositol glycan anchor biosynthesis class Q)
- PIGA (phosphatidylinositol glycan anchor biosynthesis class A)
- GLTPD2 (glycolipid transfer protein domain containing 2)
- PLEKHA8 (pleckstrin homology domain containing A8)
- PIGY (phosphatidylinositol glycan anchor biosynthesis class Y)
- PIGP (phosphatidylinositol glycan anchor biosynthesis class P)
- PIGO (phosphatidylinositol glycan anchor biosynthesis class O)
- PIGS (phosphatidylinositol glycan anchor biosynthesis class S)
- LBP (lipopolysaccharide binding protein)
- PIGW (phosphatidylinositol glycan anchor biosynthesis class W)
- PIGC (phosphatidylinositol glycan anchor biosynthesis class C)
- PIGV (phosphatidylinositol glycan anchor biosynthesis class V)
- NPC2 (NPC intracellular cholesterol transporter 2)
- PIGX (phosphatidylinositol glycan anchor biosynthesis class X)
- PIGM (phosphatidylinositol glycan anchor biosynthesis class M)
- PIGT (phosphatidylinositol glycan anchor biosynthesis class T)
- PIGG (phosphatidylinositol glycan anchor biosynthesis class G (EMM blood group))
- GPAA1 (glycosylphosphatidylinositol anchor attachment 1)
- PIGU (phosphatidylinositol glycan anchor biosynthesis class U)

Set: Ganglioside GT1c (d18:0/23:0)
Link: http://www.hmdb.ca/metabolites/HMDB12001
